Organism: Homo sapiens
Source: Harmonizome dataset COMPARTMENTS Text-mining Protein Localization Evidence Scores
Set type: cellular component
Association: protein-cellular component associations from automated text-mining of biomedical literature
Measurement: association by text-mining

Genes (55):
- DNAH8 (dynein axonemal heavy chain 8)
- PLN (phospholamban)
- CASQ1 (calsequestrin 1)
- CASQ2 (calsequestrin 2)
- RYR1 (ryanodine receptor 1)
- ATP11A (ATPase phospholipid transporting 11A)
- ASPH (aspartate beta-hydroxylase)
- TRDN (triadin)
- CACNA1S (calcium voltage-gated channel subunit alpha1 S)
- MGAM (maltase-glucoamylase)
- DHRS7C (dehydrogenase/reductase 7C)
- PYGB (glycogen phosphorylase B)
- PYGL (glycogen phosphorylase L)
- PYGM (glycogen phosphorylase, muscle associated)
- CALM2 (calmodulin 2)
- CALM3 (calmodulin 3)
- CALM1 (calmodulin 1)
- KDSR (3-ketodihydrosphingosine reductase)
- RCN2 (reticulocalbin 2)
- RCN3 (reticulocalbin 3)
- ATP2A1 (ATPase sarcoplasmic/endoplasmic reticulum Ca2+ transporting 1)
- SHD (Src homology 2 domain containing transforming protein D)
- ATP2A2 (ATPase sarcoplasmic/endoplasmic reticulum Ca2+ transporting 2)
- JPH2 (junctophilin 2)
- SDF4 (stromal cell derived factor 4)
- FBXO44 (F-box protein 44)
- JPH1 (junctophilin 1)
- GLE1 (GLE1 RNA export mediator)
- BST1 (bone marrow stromal cell antigen 1)
- PPP1R1A (protein phosphatase 1 regulatory inhibitor subunit 1A)
- RYR3 (ryanodine receptor 3)
- DOLK (dolichol kinase)
- ATP13A1 (ATPase 13A1)
- RERE (arginine-glutamic acid dipeptide repeats)
- TNPO3 (transportin 3)
- PAPSS1 (3'-phosphoadenosine 5'-phosphosulfate synthase 1)
- QDPR (quinoid dihydropteridine reductase)
- CALU (calumenin)
- CAND1 (cullin associated and neddylation dissociated 1)
- FKBP1A (FKBP prolyl isomerase 1A)
- SSPN (sarcospan)
- SLN (sarcolipin)
- GYPE (glycophorin E (MNS blood group))
- CALR (calreticulin)
- SP3 (Sp3 transcription factor)
- WIPF2 (WAS/WASL interacting protein family member 2)
- TNNT1 (troponin T1, slow skeletal type)
- OBSCN (obscurin, cytoskeletal calmodulin and titin-interacting RhoGEF)
- TNFSF13B (TNF superfamily member 13b)
- H6PD (hexose-6-phosphate dehydrogenase/glucose 1-dehydrogenase)
- SGCG (sarcoglycan gamma)
- RYR2 (ryanodine receptor 2)
- SLC8A1 (solute carrier family 8 member A1)
- ADCY2 (adenylate cyclase 2)
- DMD (dystrophin)

Gene list: sarcoplasmic reticulum membrane
The lipid bilayer surrounding the sarcoplasmic reticulum. (Gene Ontology, GO_0033017)
